# mitral valve prolapse

Organism: Xenopus tropicalis
Source: Alliance of Genome Resources disease annotations
Evidence codes: IEA electronic annotation

A mitral valve disease where one or both of the cusps of the mitral valve bulge or collapse backward in the left atrium during systole.

Associated genes (10):
- ace (angiotensin I converting enzyme): implicated via orthology, IEA based on ACE (Hsa)
- agt (angiotensinogen): implicated via orthology, IEA based on AGT (Hsa)
- dchs1 (dachsous cadherin-related 1): implicated via orthology, IEA based on DCHS1 (Hsa), Dchs1 (Mmu)
- des (desmin, gene 1): marker via orthology, IEA based on DES (Hsa)
- dzip1 (DAZ interacting zinc finger protein 1): implicated via orthology, IEA based on DZIP1 (Hsa), Dzip1 (Mmu)
- fbn1 (fibrillin 1): implicated via orthology, IEA based on FBN1 (Hsa)
- flna (filamin A): implicated via orthology, IEA based on FLNA (Hsa)
- mhc1-uaa (major histocompatibility complex, class I, UA alpha chain): implicated via orthology, IEA based on HLA-B (Hsa)
- mhc1-uca (major histocompatibility complex, class 1, UC alpha chain): implicated via orthology, IEA based on HLA-B (Hsa)
- tshr (thyroid stimulating hormone receptor): implicated via orthology, IEA based on TSHR (Hsa)

Further genes annotated to more specific terms (1):
- sh3pxd2b (SH3 and PX domains 2B)

Identifier: DOID:988
Synonyms: Barlow's syndrome; Barlow syndrome; click murmur syndrome; click-murmur syndromes; floppy mitral valve; floppy mitral valves
Parent terms: is a mitral valve disease; is a Heart Valve Prolapse
Child terms with annotated genes: X-linked cardiac valvular dysplasia (1); Frank-Ter Haar syndrome (1)
